# hyperekplexia 2

Organism: Homo sapiens
Source: Rat Genome Database disease ontology annotations
Evidence codes: IAGP association of genotype and phenotype; ISS sequence or structural similarity

A hyperekplexia that has material basis in compound heterozygous or homozygous mutation in the GLRB gene on chromosome 4q32.

Genes annotated directly (1):
- GLRB (glycine receptor beta): IAGP from ClinVar; IAGP from OMIM; IAGP from ClinVar PMID:16199547; 8 more

Identifier: DOID:0060697
Synonyms: GLRB-RELATED CONDITION; HKPX2
Parent terms: is a autosomal recessive disease; is a hyperekplexia
